Phenotype: increased protein localization to chromatin at 3' end of RNA polymerase III-transcribed genes during mitotic metaphase
Species: Schizosaccharomyces pombe
Database: PomBase single-locus phenotype annotations
Description: A cell phenotype observed in the vegetative growth phase of the life cycle in which the distribution of a protein localized to chromatin at the 3' ends of genes that can be transcribed by RNA polymerase III is increased during metaphase of the mitotic cell cycle.
Identifier: FYPO:0007735
Synonyms: increased protein localisation to chromatin at 3' end of RNA polymerase III-transcribed genes during mitotic metaphase; increased protein localization to chromatin at 3' end of RNA polymerase III-transcribed genes during metaphase during vegetative growth; increased protein localization to chromatin at 3' end of RNA polymerase III-transcribed genes during metaphase of mitotic cell cycle; increased protein localization to chromatin downstream of RNA polymerase III-transcribed genes during mitotic metaphase
Parent terms: is a increased protein localization to chromatin at 3' end of RNA polymerase III-transcribed genes

Genes whose perturbation gives this phenotype (1):
- sen1 (helicase Sen1): sen1delta (deletion, Chromatin immunoprecipitation experiment) PMID:33771877
